Organism: Homo sapiens
Source: Harmonizome dataset DisGeNET Gene-Phenotype Associations
Set type: phenotype
Association: gene-phenotype associations curated from genetic association studies
Measurement: genetic association by data aggregation from genome-wide association and other genetic association studies

Genes (292):
LYZ, FBXO3, F2RL1, HMGB1, NOD1, VASP, MMP2, IL17A, PPIF, NR0B2, GPIHBP1, NOS3, HSPD1, KLF4, APEX1, NAMPT, MMP14, CYP2J2, MTUS1, ESR2, CCN2, DPP4, F10, EPHX2, AGT,
LRP1, PLG, PAWR, PPARGC1A, PRKAA1, TLR2, TNFRSF9, IL19, CCL11, TNFRSF1A, SIRT1, TFEB, PIK3CD, KNG1, NLRP3, ADK, TSHR, ADIPOQ, PTK2, SORBS3, LOX, VCAM1, PIN1, CXCL10, ICAM1,
SFTPD, BMPER, P4HB, CXCL8, PTEN, AIF1, CPB2, FOXO3, JUN, PIK3CB, NR1H4, ELF3, HAVCR1, PANX1, F11R, VDR, UCHL1, PLA2G10, KEAP1, TAGLN, REN, RBP4, MPO, S1PR2, ZC3H12C,
CD40, STAT3, TREM1, SERPING1, FOS, PITX2, CHI3L1, THBS4, ADAM10, ESR1, IL21, NR4A1, TOR2A, GRN, ANGPT1, FOXP1, PGF, TAC1, S1PR1, AKT1, XCL1, SMPD1, ABCC11, SLC52A1, SELPLG,
SERP2, HMOX1, TRPV4, CLEC1B, SST, TIMP3, MEFV, ANGPT2, NR1I2, HBP1, KAT2B, TEK, TEAD1, P2RY6, IL1B, AKT2, SMARCA4, SGK1, PTK2B, CRP, ZFP36, NECTIN2, PRKCB, SLIT2, CCL2,
RGS5, KLF15, ABCC8, CALR, NR3C2, SERPINE1, AGTR1, CD36, IKBKG, TSLP, GGCX, APOH, TNF, SMUG1, PLA2G7, GPI, TBXA2R, IL6ST, NFE2L2, GABPA, MMP9, LEP, CLCN3, S100A8, PRKAB1,
CYBB, RGS1, VEGFA, MAPK1, TXN, CTSV, SMAD7, DAPK3, SELE, SLC6A8, FOSB, ABCA1, YAP1, SIRT6, PF4, SLCO2B1, ENTPD1, APOA1, DHCR24, VIP, SCP2, F3, HSPA14, PDPN, EDNRA,
CCR3, GZMB, CX3CR1, NPY, CXCL16, CLIC1, CAV1, LGALS3, TNFSF14, ACE2, ALOX15, MOK, GLP1R, HABP2, LCN2, IL2, EDN1, ADAMTS13, CFTR, NF1, PPIG, CCL19, PIK3CA, JUNB, IRAK4,
IL1A, SLC2A1, SSRP1, ANXA5, GP6, ADAM17, CYP11B2, NHERF1, DKK3, VIM, S100A12, ITGB2, OSM, LDLR, RARRES2, VPS51, S100A9, CORT, CLEC9A, CCR2, EPHB2, VWF, TLR9, ELN, PRKAA2,
KLF2, PARP1, PCSK9, GJB1, TFPI2, APOE, PTGS2, GCA, EGLN1, AHR, DLL4, IL10, ANGPTL2, PLA2G2A, POLDIP2, F2RL3, TSC22D3, SRF, PPARD, MAP3K8, TNFSF9, PIK3CG, MYOCD, THBD, AGER,
BGN, FGF21, PPARG, RETN, CALCR, PPID, CX3CL1, NOX4, IL6, JUND, KL, TRPV1, DUSP1, ITGAM, ADAM15, TLR4, ETS1, CLEC6A, IL33, MFGE8, NOTCH1, HDAC4, TRPC5, CST3, PPARGC1B,
SGSM3, PINK1, HOXA5, YTHDF2, PTX3, PECAM1, CHIT1, GLA, SELP, ENG, FNDC5, SH2B3, ACE, TNFSF10, DDIT4, ESRRB, CD40LG

Gene list: Vascular Inflammations
Link: https://www.disgenet.org/browser/0/1/0/C0947751
